Organism: Homo sapiens
Source: Harmonizome dataset GeneRIF Biological Term Annotations
Set type: biological term
Association: gene-biological term associations from literature-supported statements describing functions of genes
Measurement: association by literature curation

Genes (31):
- MPO (myeloperoxidase)
- PROC (protein C, inactivator of coagulation factors Va and VIIIa)
- APOA5 (apolipoprotein A5)
- ALDH2 (aldehyde dehydrogenase 2 family member)
- ADIPOQ (adiponectin, C1Q and collagen domain containing)
- PYY (peptide YY)
- LRP1 (LDL receptor related protein 1)
- TLR4 (toll like receptor 4)
- LEP (leptin)
- MC4R (melanocortin 4 receptor)
- GAST (gastrin)
- MMP9 (matrix metallopeptidase 9)
- GHRL (ghrelin and obestatin prepropeptide)
- GIP (gastric inhibitory polypeptide)
- UCP1 (uncoupling protein 1)
- IL6 (interleukin 6)
- SOCS3 (suppressor of cytokine signaling 3)
- CCK (cholecystokinin)
- MIR126 (microRNA 126)
- CXCL8 (C-X-C motif chemokine ligand 8)
- TNF (tumor necrosis factor)
- GCG (glucagon)
- FTO (FTO alpha-ketoglutarate dependent dioxygenase)
- TCF7L2 (transcription factor 7 like 2)
- APOBR (apolipoprotein B receptor)
- PPARG (peroxisome proliferator activated receptor gamma)
- INS (insulin)
- IRF1 (interferon regulatory factor 1)
- VCAM1 (vascular cell adhesion molecule 1)
- APOE (apolipoprotein E)
- ADRB2 (adrenoceptor beta 2)

Set: meal
